Organism: Mus musculus
Source: Gene Ontology annotations
Aspect: biological process
Evidence codes: IMP mutant phenotype

Genes annotated directly (1):
- Pdxp: involved in, IMP PMID:30327125

GO term: vitamin B6 catabolic process
The chemical reactions and pathways resulting in the breakdown of any of the vitamin B6 compounds; pyridoxal, pyridoxamine and pyridoxine and the active form, pyridoxal phosphate.
Identifier: GO:0042820
Synonyms: vitamin B6 breakdown; vitamin B6 catabolism; vitamin B6 degradation
Parent terms: is a water-soluble vitamin catabolic process; is a vitamin B6 metabolic process; is a pyridine-containing compound catabolic process
Child terms with annotated genes: pyridoxal 5'-phosphate catabolic process (1)
